Organism: Homo sapiens
Source: Harmonizome dataset CCLE Cell Line Gene Expression Profiles
Set type: cell line
Association: gene-cell line associations by differential expression of gene across cell lines
Measurement: gene expression by microarray

High expression (212):
LOC100505985, VSIG1, SCTR, AMBP, SRP14, HABP2, TYRO3, SUCNR1, HEXB, F5, SCN1B, FGF4, PCDHA6, CCND1, FRMPD4, SLC6A19, KIAA1191, LINC02381, PLEKHH2, PARPBP, WDR72, ETFB, CYP2B6, GLCE, GRM1,
TMEM86B, NID1, BPIFB4, ZNF225, LAPTM4B, ATP2B1, ROR2, NPY6RP, ERICH5, PCDHA2, FADD, SLC3A1, ALDH1A2, FGF3, UGT1A6, REN, PRODH2, SPX, PCDHB5, GC, NPC1L1, DAPK2, MTUS1, RGS2, CLTRN,
AGTR1, CYSTM1, GALR2, RASSF9, NECTIN2, CCNJL, SLC17A4, RAP1GAP, CPA2, ACE2, PCDHB8, NR1H4, BAAT, UQCRQ, RNF10, BHMT2, LINC02905, DPP8, ADGRV1, LIN7A, NACC2, RPL13P5, POU2AF2, TM4SF20, NAT8,
PF4V1, SNCAIP, PBLD, FAT3, MEIS2, PCDHB18P, TM4SF4, ASPNAT, ST3GAL1, SLC4A4, ANO6, KIAA0232, KIF3B, ONECUT2, ITIH2, UGT2B4, NDUFS6, PF4, FFAR4, MAOB, FGL1, DSTNP2, PAK5, MINDY3, PXMP2,
SLC35D2, PRDM6, FLRT1, TMEM37, EDARADD, P2RX4, ARSL, AGT, ALB, KCND1, ABHD15, NR3C2, TRAPPC4, CTNND2, NQO2, ONECUT1, LRP6, ME1, RUNDC1, ART4, ECH1, CDK18, MTTP, C5, APOH,
RERG, RGN, IK, SLC30A10, CA4, CLEC2B, HSD17B2, SERPINA6, VTN, SLC16A7, HGD, A1CF, SMOC1, SQSTM1, TRPC3, TCF21, ETV4, AKR1B10, CSNK1D, NHERF1, MYRF, NMUR2, ADGRG2, PTGER4, EXOC6,
PMCH, FRZB, TTLL6, LIPC, PLCXD3, SHISA3, GNB5, ADAM28, NRG3, FTL, PALM2AKAP2, ENTPD5, BLTP3A, MAN1C1, FUCA2, EMC4, CFB, STXBP4, GOLM1, RADX, VRK3, NR2E1, RNF128, COASY, XIRP2,
C12orf56, RPS6KA3, SYTL5, SIRT2, SULT1C2, ZNF584, SLC44A5, PAPLN, UGT2A3, MAB21L2, LPCAT3, PAQR9, SLC12A7, PTCHD1, UGDH, NIPA1, COL9A1, COX11, SLC19A3, NR0B2, DMXL2, PALS2, DAZAP2, ZNF468, HNF1A,
VEZT, SLC37A4, ALDH1A1, MTCL1, TNFRSF1A, ALDH3A2, FADS1, SGK2, NICOL1, DACT2, GNGT1, UTP18

Low expression (626):
SEPHS2, RAX2, YBX2, RDH16, DIPK1C, C1orf74, DNAH6, DHRS12, CD248, EVI5L, LRFN4, PTGER1, ENPP7, GARIN4, PHF24, LENG9, SEMA4F, GREB1, ELL, CDK5RAP3, ALOXE3, GPAM, GABRB3, IQSEC3, ENTREP1,
ATP4B, PER3P1, PACRG, ARMC12, GDF5, SLC10A1, ARFIP1, PHF7, TFAP4, CYP2A6, SEC14L4, TRIM13, ME2, NPRL3, LOC554206, FAM124B, TSC2, PMCHL1, NOS1, CD1E, WNT9B, PGC, TTLL1, DRD2, TMX3,
SLA, SLITRK1, MMP28, GPR27, NEU2, CKM, ZNF718, C1orf94, LENG8, ITGA10, CACNA1S, GATA1, TRAF1, TXNDC2, CD83, HSPB7, AGPAT4-IT1, IFNA1, GRIN2B, NXNL1, APOA5, G6PC1, HTR3A, SPRR4, CDX1,
TRAV16, UBAC2-AS1, SHISAL2A, ASMTL-AS1, ALPK2, RBMY3AP, SYNDIG1L, TRIM50, PLXDC1, SLC35E2A, KRABD1-AS1, STARD5, ZSCAN4, CDH10, C20orf204, CIDEA, TAF4B, BDH1, IKZF2, LOC100506882, FAM124A, CTCFL, APOA4, PLEKHG5, PCDH10,
SH3BP2, CHL1-AS2, ERCC6, ADAMTS12, PAX3, YIPF2, BCKDHB, HLA-DOB, LZTS1, LOC100507468, TNFSF8, FGGY, DAAM2, CARMIL3, VGLL1, JAKMIP1, FGF5, LUZP2, TMC2, CSF3, PAQR7, LINC00589, NPHS1, NAALADL1, C1QC,
MORN1, IFNL1, SYTL3, MROH8, TEX101, LOC643355, FTCD, GDF9, RPS20, FAR1, HIPK4, SEZ6, LOC100287576, KRT3, IFI6, PRSS53, FERRY3, CHD5, GPM6B, VSTM4, MAGEB4, TAF1C, LOC100131564, PRSS22, ACP3,
N4BP1, MFSD6L, NANOS3, RAB3A, MEX3C, GAS7, ENHO, LEFTY1, PAK3, SLC28A1, RABGGTA, KIAA1755, SLC17A7, ADAMTS2, KRT9, CCDC62, SNX32, CXCL14, CPNE7, TPO, KCTD13, ODAPH, KCNN1, BRME1, NTM,
GTSE1-DT, RHEX, BAALC-AS2, HPX, PRRG3, IGHV4-31, CD6, CHIC1, INSL6, LAIR2, KCND3, KRT5, PRRX1, SCEL, SH3YL1, GAB3, GDF10, NEUROD4, KCNRG, HAPLN4, FGD5, RNF32-DT, KDR, CNTROB, FHDC1,
SLC6A3, PIGP, SAMM50, ADAMTSL1, TBXA2R, FTHL17, ANGPT4, LINC02716, C1orf50, SPATA31D1, KCNK7, NOTCH3, NKAPL, CUL7, KLHL1, CD48, TRAV23DV6, LRRC15, CARD14, SCGB3A1, SHISA7, SYT4, SLC15A4, SMAD9, COL4A4,
TPSG1, SMAD4, CCL22, SPACA9, ANKRD37, GRIN2D, HSPB3, TSPEAR-AS2, SLC11A1, GRIN1, KRT83, PLCD1, TGM7, CRABP1, IRAG2, TPT1-AS1, ZNF843, MPL, CRYBG2, NGFR, DDX3Y, TRBV24-1, CACNA1A, TNNI2, NRXN1,
ZAN, BEX1, IL12RB2, C17orf67, LAT, TNP1, SPDEF, TBKBP1, SLAMF7, PLVAP, CYP2A13, PRSS55, KLK12, SRGAP3, PARP6, TCEANC2, CLEC5A, FOLR2, LOC283914, RPL10, ADAMTS18, FAM50B, LOC257396, ZNF626, GPR4,
SPATA16, TRPV3, ELAC1, LOC285692, LOC100130458, MAPK8IP3, DLGAP3, KCNB1, CCL18, MS4A14, LINC01547, N4BP2L2-IT2, LIMS2, BRD7P3, NAA11, SYN1, ZNF747, CMA1, TBX6, FCRL5, MYL1, MYH7B, OPCML, ESRG, SLC25A12,
KIT, IKZF1, DNM1P46, TMEM91, TRIM17, PRG2, LOC100506271, PI15, ELSPBP1, RNASE2, PLA2G6, TBCEL, NCR2, BTBD6, SPPL2B, WDFY4, RIT2, DOK2, CPLANE2, TMEM72-AS1, APOBR, MYBPC3, SACK1A, ZNF598, ZDHHC8,
TIFAB, PGLYRP4, USH1C, LOC728024, CES4A, CD52, SLC26A10P, MXRA5, ZNF426, MYOD1, MYOZ1, SYN3, MOBP, FOLR3, CAMKV, XKR6, NCR3, FABP4, FEV, CDH22, TRAJ28, LINC02693, IRAG1-AS1, AMOT, ZNF862,
ZBTB37, FAM9A, KCNH1, AEBP1, ALKBH3, CALHM1, GAL3ST4, NUDT11, PATE1, FGR, GABRP, GPR55, GPRIN1, RAMP3, ART1, PHACTR1, MGC27382, CNTNAP2, SPIB, NUTM1, TPPP2, GUCY2D, RIMS4, C2orf81, SLC23A3,
CCL11, FREM1, ZMAT4, C14orf180, CMKLR1, AQP7, KRT72, ARHGAP20, MPP4, SLC27A1, APBB1IP, SIGLEC16, PPDPFL, CDH3, IL11, GPRC5D, HS3ST4, ADRB3, GUCA1C, TRIM46, SLC4A5, FAM110D, SFTPC, ATP12A, REC8,
MYCT1, CXCL17, EYA1, LOC284648, LOC100652972, KHDRBS2, ZNF425, LRRC52, C3P1, CALCRL, LOC100506725, C1orf210, RGS6, KIF25-AS1, CPN2, ACRV1, IL18RAP, ZC3HAV1L, CFAP20, FBXO41, XYLT1, LOC100506405, RIMBP2, CIMAP1A, GLP1R,
TREML3P, GUCA1A, VWA3B, MFAP3L, RALGDS, LOC284798, MST1, LINC00474, ZNF625, SERPINA9, TIMMDC1, TSACC, LOC284023, BTNL3, LAMA3, KRT33B, APOBEC1, H2AP, WNT8B, IGHE, LOC731424, EYA3, FERD3L, KCNU1, IL36R,
SNHG15, ACE, IL11RA, STN1, SNHG28, RGS16, YJU2B, DUSP26, SFTPD, BPIFB6, CACNB1, NLRP8, DSCAM-AS1, CCNE1, GOLGA6L2, MT1X, AICDA, SLC2A9, ANKRD65, FGF1, ATP6V1G2, S1PR1, ZNF582, ATP10A, TSHB,
PROX2, NRAP, ROBO4, DQX1, ZNF276, EFCAB6, DEFB132, CACNA1C, SPSB3, FARP2, CLEC4A, SLC7A14, BICDL1, CNTN2, C22orf46P, CCDC159, RSPO4, KRTAP2-4, TMEM105, LINC02860, ANKRD13C-DT, TMEM235, PADI2, ZNF23, MGC16025,
KLRD1, ZNF479, SPRR1A, CDSN, OSBPL7, VWCE, UNC80, RBBP8NL, USP4, GMIP, LRATD1, CAMK2B, TSPAN18, RUBCN, COL11A2, TIGD4, FCMR, SIGLEC1, ZNF783, LOC100130502, ABCC9, PRF1, KDM4D, MAGEA10, LTF,
CBR3-AS1, OBSCN, TRAV25, TGM1, ZNF132, LINC00174, SLURP1, HHIP, BRSK1, GIMAP1, ZDHHC15, ODAD3, P2RY4, C16orf82, BRF1, LOC100506207, ZNF213, CCDC3, SLC22A8, PARP3, REG1A, OR52D1, LRRN4, ANKRD60, ZNF586,
ADIG, SLC7A8, GRIN3A, PADI1, SRL, C19orf73, CCDC171, STGC3, HPCAL4, CD28, TCP11, SMTNL2, SIN3B, PKNOX2, FGF14, UCP1, PGLYRP3, SP6, NFATC2IP, CHP2, RFTN2, LINC00421, FMO1, LOC100507477, GNGT2,
DNAI1, MMP2, SHISAL1, PTPN22, ACTL8, PYY, STARD6, TRAV39, TIPE2, FAM151A, APOA1, ARHGEF10, PFKFB1, C1orf87, LTBP4, SPATA31F2P, NETO2, LOC100507462, PCYOX1L, STYXL2, MBOAT2, SEMA6C, TRAV9-2, KLF12, AIRE,
SYNPO2L, RBFOX1, SLC34A3, PPDPF, SIDT1, C11orf21, RGS9, CSH2, ZRANB2-AS1, PHGR1, CEACAM3, LMTK1, EAF2, PACSIN1, MRTFA, LINC00161, PRELP, IFNG, LOXL3, CADM2, PNPLA7, CRYGD, FITM1, RNASE3, LKAAEAR1,
CALCA

Gene list: LI7
A immortal human liver-derived cell line cell that has the characteristics: Human hepatoma cell line. This cell line was established from nude mouse xenograft tumor (Dr. Hirohashi., National Cancer Center, Tokyo) by Tanno, H. (Tohoku Univ., 1st Surg). AFP producing.TKG0368 (Deposited from Tohoku Univ.). (Cell Line Ontology, CLO_0050854)
